Relations of Homo sapiens ASB1 in MSigDB transcription factor motif sets, through Pathway Commons

ASB1 has its expression controlled by EGR1; EGR2; EGR3; ELK1.